Organism: Rattus norvegicus
Source: Rat Genome Database disease ontology annotations
Evidence codes: ISO sequence orthology

Genes annotated directly (1):
- Lrrc7 (leucine rich repeat containing 7): ISO from OMIM; ISO from ClinVar PMID:25741868

Disease: autosomal dominant intellectual developmental disorder 77
An autosomal dominant intellectual developmental disorder that is characterized by global developmental delay that leads to mild to moderate intellectual disability and that has material basis in heterozygous mutation in the LRRC7 gene on chromosome 1q31.1.
Identifier: DOID:0081469
Synonyms: INTELLECTUAL DEVELOPMENTAL DISORDER, AUTOSOMAL DOMINANT 77
Parent terms: is a autosomal dominant intellectual developmental disorder
